Sch-28080
Homo sapiens, DSigDB

Evidence: ChEMBL activity

Targets (2):
- CYP1A2 (cytochrome P450 family 1 subfamily A member 2): AC50 398.11 nM
- CYP3A4 (cytochrome P450 family 3 subfamily A member 4): AC50 15848.9 nM; Potency 15848.9 nM
